# ZNF662 human tf ARCHS4 coexpression

Organism: Homo sapiens
Source: Enrichr library ARCHS4 TFs Coexp
Set type: genes whose expression correlates most with the named gene across public RNA-seq samples
Resource: http://amp.pharm.mssm.edu/archs4

Genes (299):
RGPD5, AC073065.3, SLC25A16, FDXACB1, PAN3, POLB, RP11-1415C14.4, INSL6, HMGB1P8, HYPK, YWHAQP5, INSR, PAX6, PXMP4, AC110926.4, PER2, RP11-266L9.1, N4BP2L2, TLL2, ZNF527, FAM184B, TSLIG3C, USHBP1, ZNF529, PTGR2,
MEIS1, MPLKIP, TTR, ATP1A4, PDZD7, RAD52, SLC7A14, GPR155, PCDHA9, GSTO2, RP11-163E9.1, GSTA3, LINS1, SIGLEC8, GIPR, RIN2, RP11-16E23.4, RP4-669P10.19, PAQR7, LRRC36, CATSPERG, AF131216.1, ZNF774, RP11-115M14.1, DOCK8-AS1,
OSTN, ZNF713, BTBD18, ZNF844, MOGAT3, PDE4C, PDCD6IPP2, TSPYL1, SMIM24, TOMM20L, RAD51D, BNIP3P28, RP11-169L17.3, SEPTIN14, DMAC2L, DNAAF10, GUSBP2, AC016712.1, ZBTB8A, RP11-515E23.1, MYCBPAP, RP11-111M22.2, LYRM7, GANC, C10orf95,
PDE11A, RITA1, DRC8, ELMO1, CATIP, AKAIN1, SLC22A11, SCRG1, AMD1P4, AP4S1, AP006285.2, ATG10, AFG2A, PABPC1P11, SLC25A45, SSTR2, ZNF347, PLIN5, CCNB3P1, PCDHB1, RPL21P43, NPFFR1, OR7D2, ZNF793, CCDC81,
RP11-586D19.1, FFAR1, FBXO48, PCMTD1, DISP2, WDR88, ZNF850, MSANTD1, C4orf36, ASPA, TMEM213, MARVELD2, SYNGR4, ZNF716, TRMT9B, ARRDC3, MEIOC, ZNF506, ZNF674, PCSK2, PEMT, PSMA2P1, ANKRD10, PKD1L2, SLC48A1,
HYKK, CASP2, MAPK7, XPNPEP3, HAP1, MARCKSL1P2, KLHL28, ZBTB8B, AMER3, RP11-460G11.2, OLA1P3, CNR2, SCG5, CATSPER2, FAM76A, GPR137C, SLC30A2, SGK3, PPP1R36, NDUFB4P12, IZUMO2, DNAJC16, F2RL3, DMC1, KCNG4,
ZNF320, CBR4, SDR42E1, FAAP24, DAAM1, GRM6, TOR1AIP2, ZNF969P, ZNF283, PSMD10P2, CMB9-22P13.1, SDCCAG8, TFAP4, ARID1B, C1orf167, MRPS17P1, ZNF829, XKR9, ZBTB25, RBM41, FRG1BP, RP11-617J18.1, STRC, PHKG1, LGSN,
KLF4P1, RP11-358L22.2, GTF2IRD2, TIAL1, RSRC1, RP11-307A17.2, LRMDA, C2orf81, RP4-635E18.9, STPG1, TOX4, RP11-278L15.6, AFMID, TLK1, RP11-820K3.3, MPV17L, NRXN1, SNTG1, MTND4P30, GABPB2, EFCAB5, EML6, ALG14, FFAR4, ZNF835,
MORN3, MTMR14, CTD-2245F17.3, RP11-570L14.1, PGBD4, GLRA1, TRA2A, AC156455.2, ASB18, LYPD5, KCNH6, RP11-646I6.3, AP5S1, HCAR1, C2orf92, RP11-484L7.1, MTHFD2P1, IAH1, TMEM68, CSNK1A1, NIN, MLC1, TLCD2, TRIM73, FOXL2NB,
ZNF99, RILPL1, WHAMMP3, SACK1F, CCDC163, STRN3, EGFEM1P, TSGA13, VENTXP4, TAF8, ZNF569, ATRX, P2RX5-TAX1BP3, FBXL20, TMEM236, CH17-472G23.2, FBXO43, CHP1, RP11-720N19.1, SERF1A, ZNF568, RFX6, ACTR3C, ZNF382, BCL11A,
FAM221A, CA5A, SH2D6, TMED4, THAP5, SEC22B, CTC-281F24.3, GAN, NIM1K, ZNF70, LRRC74B, KB-1980E6.2, Z97634.3, PLA2G4C, ZDHHC15, ZNF8, PDE6B, AL049794.1, ZNF321P, PLPP5, ZNF665, OAF, POLN, GCG, CTD-2521M24.4,
RNF222, OTUD6A, SUZ12P1, AP006285.1, CNOT9, KIR3DX1, ZCWPW2, RSKR, RP5-1000K24.2, KIF6, LRTM1, PTEN, LPO, DHFR2, SUMF2, NUGGC, CFAP97D1, SPATA6L, VOPP1, RP11-15G8.1, RP11-229P13.2, PALS2, AC005752.10, RP11-111F16.2
